# xenobiotic transmembrane transporter activity

Organism: Aspergillus nidulans FGSC A4
Source: Gene Ontology annotations
Aspect: molecular function
Evidence codes: IEA electronic annotation

Enables the directed movement of a xenobiotic from one side of a membrane to the other. A xenobiotic is a compound foreign to the organism exposed to it. It may be synthesized by another organism (like ampicilin) or it can be a synthetic chemical.

Genes annotated directly (2):
- ANIA_06870 (MATE family efflux transporter): enables, IEA
- ANIA_00581 (MATE family efflux transporter): enables, IEA

Identifier: GO:0042910
Parent terms: is a transmembrane transporter activity
